GO term: GDP-fucose transmembrane transporter activity
Species: Dictyostelium discoideum
Database: Gene Ontology annotations
Description: Enables the transfer of a GDP-fucose from one side of a membrane to the other. GDP-fucose is a substance composed of fucose in glycosidic linkage with guanosine diphosphate.
Identifier: GO:0005457
Parent terms: is a purine nucleotide-sugar transmembrane transporter activity
Aspect: molecular function
Evidence codes: IBA biological aspect of ancestor; ISS sequence or structural similarity

Genes annotated directly (1):
- DDB_G0277007 (hypothetical protein): enables, ISS; IBA
